Organism: Danio rerio
Source: FishEnrichr library Phenotype GeneRIF Predicted zscore
Set type: genes predicted for the term from their co-expression with genes already linked to it

Genes (93):
- adora2b (adenosine A2b receptor)
- ahr2 (aryl hydrocarbon receptor 2)
- ak2 (adenylate kinase 2)
- aldh8a1 (aldehyde dehydrogenase 8 family, member A1)
- anxa4 (annexin A4)
- arl6ip1 (ARL6 interacting reticulophagy regulator 1)
- btr22 (bloodthirsty-related gene family, member 22)
- cap1 (cyclase associated actin cytoskeleton regulatory protein 1)
- casp8 (caspase 8, apoptosis-related cysteine peptidase)
- caspa (caspase a)
- ccm2 (CCM2 scaffold protein)
- cd164 (CD164 molecule, sialomucin)
- cebp1 (CCAAT/enhancer binding protein (C/EBP) 1)
- cebpa (CCAAT enhancer binding protein alpha)
- cnn2 (calponin 2)
- cnp (2',3'-cyclic nucleotide 3' phosphodiesterase)
- csf3a (colony stimulating factor 3 (granulocyte) a)
- ctsk (cathepsin K)
- cxcl11.1 (C-X-C motif chemokine ligand 11, tandem duplicate 1)
- cxcl8a (C-X-C motif chemokine ligand 8a)
- cxcr4b (C-X-C motif chemokine receptor 4b)
- egfl7 (EGF like domain multiple 7)
- enpp1 (ectonucleotide pyrophosphatase/phosphodiesterase 1)
- entpd1 (ectonucleoside triphosphate diphosphohydrolase 1)
- erg (ETS transcription factor ERG)
- fli1 (Fli-1 proto-oncogene, ETS transcription factor)
- fli1rs (Fli-1 proto-oncogene, ETS transcription factor-related sequence)
- flt4 (fms related receptor tyrosine kinase 4)
- fzd2 (frizzled class receptor 2)
- gadd45aa (growth arrest and DNA damage inducible alpha a)
- gata1a (GATA binding protein 1a)
- gna13b (G protein subunit alpha 13b)
- gpr132b (G protein-coupled receptor 132b)
- gpr84 (G protein-coupled receptor 84)
- grna (granulin a)
- havcr1 (hepatitis A virus cellular receptor 1)
- hmox1a (heme oxygenase 1a)
- hs1bp3 (HCLS1 binding protein 3)
- id3 (inhibitor of DNA binding 3)
- ifi30a (IFI30 lysosomal thiol reductase a)
- il1b (interleukin 1, beta)
- il4 (interleukin 4)
- il6 (interleukin 6 (interferon, beta 2))
- irf7 (interferon regulatory factor 7)
- irf8 (interferon regulatory factor 8)
- lgals2a (galectin 2a)
- lmo2 (LIM domain only 2 (rhombotin-like 1))
- lyn (LYN proto-oncogene, Src family tyrosine kinase)
- lyve1b (lymphatic vessel endothelial hyaluronic receptor 1b)
- lzts2a (leucine zipper, putative tumor suppressor 2a)
- mafba (MAF bZIP transcription factor Ba)
- mfng (MFNG O-fucosylpeptide 3-beta-N-acetylglucosaminyltransferase)
- mmp25b (matrix metallopeptidase 25b)
- mmp9 (matrix metallopeptidase 9)
- mpeg1.1 (macrophage expressed 1, tandem duplicate 1)
- mpx (myeloid-specific peroxidase)
- msna (moesin a)
- myb (MYB proto-oncogene, transcription factor)
- nherf1a (NHERF family PDZ scaffold protein 1a)
- nme2b.1 (NME/NM23 nucleoside diphosphate kinase 2b, tandem duplicate 1)
- npsn (nephrosin)
- pak2a (p21 protein (Cdc42/Rac)-activated kinase 2a)
- pitpnaa (phosphatidylinositol transfer protein, alpha a)
- pmaip1 (phorbol-12-myristate-13-acetate-induced protein 1)
- ponzr1 (plac8 onzin related protein 1)
- pth1a (parathyroid hormone 1a)
- rab1ab (RAB1A, member RAS oncogene family b)
- rac2 (Rac family small GTPase 2)
- rap1b (RAP1B, member of RAS oncogene family)
- rasgrp4 (RAS guanyl releasing protein 4)
- rgs2 (regulator of G protein signaling 2)
- rpl3 (ribosomal protein L3)
- scinlb (scinderin like b)
- selp (selectin P)
- slc3a2a (solute carrier family 3 member 2a)
- slc7a7 (solute carrier family 7 member 7)
- snx5 (sorting nexin 5)
- sox18 (SRY-box transcription factor 18)
- spi1b (Spi-1 proto-oncogene b)
- stab2 (stabilin 2)
- tfec (transcription factor EC)
- tfpi2 (tissue factor pathway inhibitor 2)
- tgfb1b (transforming growth factor, beta 1b)
- tlr3 (toll-like receptor 3)
- tmem88a (transmembrane protein 88 a)
- tmsb4x (thymosin beta 4 X-linked)
- tnfa (tumor necrosis factor a (TNF superfamily, member 2))
- tnfb (tumor necrosis factor b (TNF superfamily, member 2))
- tnfrsf1a (tumor necrosis factor receptor superfamily, member 1a)
- trpv1 (transient receptor potential cation channel, subfamily V, member 1)
- tspan36 (tetraspanin 36)
- wasb (WASP actin nucleation promoting factor b)
- zfpm1 (zinc finger protein, FOG family member 1)

Gene set: myeloid leukocyte differentiation
